Phenotype: viable vegetative cell population (part 13 of 16)
Species: Schizosaccharomyces pombe
Database: PomBase single-locus phenotype annotations
Description: A cell population phenotype in which cells in the population are viable in the vegetative growth phase of the life cycle.
Identifier: FYPO:0002060
Synonyms: viable cell population during vegetative growth
Parent terms: is a viable cell population
Child terms with annotated genes: slow vegetative cell population growth (453); decreased vegetative cell population growth (2666); normal vegetative cell population growth (1243); normal vegetative cell population growth rate (105)
Further genes annotated only to more specific terms: 364

Genes whose perturbation gives this phenotype, continued:
- tdh1 (glyceraldehyde-3-phosphate dehydrogenase Tdh1): tdh1delta (deletion, microscopy) PMID:20473289; tdh1delta (deletion, microscopy) PMID:23697806; tdh1delta (deletion, cell growth assay) PMID:18406331
- sif3: sif3delta (deletion, microscopy) PMID:20473289; sif3delta (deletion, microscopy) PMID:23697806
- SPOM_SPAC32A11.02C: SPAC32A11.02cdelta (deletion, microscopy) PMID:20473289; SPAC32A11.02cdelta (deletion, microscopy) PMID:23697806
- pro2: pro2delta (deletion, microscopy) PMID:20473289; pro2delta (deletion, microscopy) PMID:23697806
- elg1: elg1delta (deletion, microscopy) PMID:20473289; elg1delta (deletion, microscopy) PMID:23697806; elg1delta (deletion, cell growth assay) PMID:26368543
- erd2 (HDEL receptor): erd2delta (deletion, microscopy) PMID:20473289; erd2delta (deletion, microscopy) PMID:23697806
- hht1: hht1delta (deletion, microscopy) PMID:20473289; hht1delta (deletion, microscopy) PMID:23697806
- pol4: pol4delta (deletion, microscopy) PMID:20473289; pol4delta (deletion, microscopy) PMID:23697806
- lat1: lat1delta (deletion, microscopy) PMID:20473289; lat1delta (deletion, microscopy) PMID:23697806
- nad1: nad1delta (deletion, microscopy) PMID:20473289; nad1delta (deletion, microscopy) PMID:23697806
- rmt2: rmt2delta (deletion, microscopy) PMID:20473289; rmt2delta (deletion, microscopy) PMID:23697806
- usp102: usp102delta (deletion, microscopy) PMID:20473289; usp102delta (deletion, microscopy) PMID:23697806
- mag2: mag2delta (deletion, microscopy) PMID:20473289; mag2delta (deletion, microscopy) PMID:23697806
- amt2: amt2delta (deletion, microscopy) PMID:20473289; amt2delta (deletion, microscopy) PMID:23697806
- fft1: fft1delta (deletion, microscopy) PMID:20473289; fft1delta (deletion, microscopy) PMID:23697806
- sla1: sla1delta (deletion, microscopy) PMID:20473289; sla1delta (deletion, microscopy) PMID:23697806
- SPOM_SPBC29A3.21: SPBC29A3.21delta (deletion, microscopy) PMID:20473289; SPBC29A3.21delta (deletion, microscopy) PMID:23697806
- fex1: fex1delta (deletion, microscopy) PMID:20473289; fex1delta (deletion, microscopy) PMID:23697806
- pat1: pat1-114 (amino_acid_mutation, Not assayed or wild type, cell growth assay) PMID:8557039; pat1-114 (amino_acid_mutation, Not assayed or wild type, cell growth assay) PMID:9671458
- tif6: tif6delta (deletion, microscopy) PMID:20473289; tif6delta (deletion, microscopy) PMID:23697806
- mod21: mod21delta (deletion, microscopy) PMID:20473289; mod21delta (deletion, microscopy) PMID:23697806; mod21delta (deletion, cell growth assay) PMID:17021256
- gnr1: gnr1delta (deletion, microscopy) PMID:20473289; gnr1delta (deletion, microscopy) PMID:23697806; gnr1delta (deletion, cell growth assay) PMID:12618370
- met1: met1delta (deletion, microscopy) PMID:20473289; met1delta (deletion, microscopy) PMID:23697806
- tps2: tps2delta (deletion, microscopy) PMID:20473289; tps2delta (deletion, microscopy) PMID:23697806
- prt1: prt1delta (deletion, microscopy) PMID:20473289; prt1delta (deletion, microscopy) PMID:23697806
- rec27: rec27delta (deletion, microscopy) PMID:20473289; rec27delta (deletion, microscopy) PMID:23697806; rec27delta (deletion, cell growth assay) PMID:16615890
- SPOM_SPAC5H10.05C: SPAC5H10.05cdelta (deletion, microscopy) PMID:20473289; SPAC5H10.05cdelta (deletion, microscopy) PMID:23697806
- mns1 (mannosyl-oligosaccharide 1,2-alpha-mannosidase): mns1delta (deletion, microscopy) PMID:20473289; mns1delta (deletion, microscopy) PMID:23697806; mns1delta (deletion, cell growth assay) PMID:27168121
- sec71 (Sec7 domain-containing protein sec71): sec71delta (deletion, microscopy) PMID:20473289; sec71delta (deletion, microscopy) PMID:23697806
- fap1: fap1delta (deletion, microscopy) PMID:20473289; fap1delta (deletion, microscopy) PMID:23697806; fap1delta (deletion, cell growth assay) PMID:12618370
- SPOM_SPBPB2B2.19C: SPBPB2B2.19cdelta (deletion, microscopy) PMID:20473289; SPBPB2B2.19cdelta (deletion, microscopy) PMID:23697806
- pit1: pit1delta (deletion, microscopy) PMID:20473289; pit1delta (deletion, microscopy) PMID:23697806
- SPOM_SPBC3B8.06 (uncharacterized protein): SPBC3B8.06delta (deletion, microscopy) PMID:20473289; SPBC3B8.06delta (deletion, microscopy) PMID:23697806
- img2: img2delta (deletion, microscopy) PMID:20473289; img2delta (deletion, microscopy) PMID:23697806
- pnu1: pnu1delta (deletion, microscopy) PMID:20473289; pnu1delta (deletion, microscopy) PMID:23697806; pnu1delta (deletion, cell growth assay) PMID:11872168; 2 more
- pho842: pho842delta (deletion, microscopy) PMID:20473289; pho842delta (deletion, microscopy) PMID:23697806
- mde1: mde1delta (deletion, microscopy) PMID:20473289; mde1delta (deletion, microscopy) PMID:23697806
- rad25: rad25delta (deletion, microscopy) PMID:20473289; rad25delta (deletion, microscopy) PMID:23697806; rad25delta (deletion, cell growth assay) PMID:8036497
- mug16: mug16delta (deletion, microscopy) PMID:20473289; mug16delta (deletion, microscopy) PMID:23697806
- ubp7: ubp7delta (deletion, microscopy) PMID:20473289; ubp7delta (deletion, microscopy) PMID:23697806
- rqt4: rqt4delta (deletion, microscopy) PMID:20473289; rqt4delta (deletion, microscopy) PMID:23697806
- yps1: yps1delta (deletion, microscopy) PMID:20473289; yps1delta (deletion, microscopy) PMID:23697806
- tef101: tef101delta (deletion, microscopy) PMID:20473289; tef101delta (deletion, microscopy) PMID:23697806
- sac12: sac12delta (deletion, microscopy) PMID:20473289; sac12delta (deletion, microscopy) PMID:23697806
- mce1: mce1delta (deletion, microscopy) PMID:20473289; mce1delta (deletion, microscopy) PMID:23697806
- snt2: snt2delta (deletion, microscopy) PMID:20473289; snt2delta (deletion, microscopy) PMID:23697806
- sey1: sey1delta (deletion, microscopy) PMID:20473289; sey1delta (deletion, microscopy) PMID:23697806
- hhy1: hhy1delta (deletion, microscopy) PMID:20473289; hhy1delta (deletion, microscopy) PMID:23697806
- ecm14: ecm14delta (deletion, microscopy) PMID:20473289; ecm14delta (deletion, microscopy) PMID:23697806
- chs1: chs1-R504A (amino_acid_mutation, Not assayed or wild type, cell growth assay) PMID:10632879; chs1delta (deletion, microscopy) PMID:20473289; chs1delta (deletion, microscopy) PMID:23697806; 1 more
- SPOM_SPBC557.05: SPBC557.05delta (deletion, microscopy) PMID:20473289; SPBC557.05delta (deletion, microscopy) PMID:23697806
- SPOM_SPBC577.03C: nat9delta (deletion, microscopy) PMID:20473289; nat9delta (deletion, microscopy) PMID:23697806; nat9delta (deletion, cell growth assay) PMID:12618370
- bqt4: bqt4delta (deletion, microscopy) PMID:20473289; bqt4delta (deletion, microscopy) PMID:23697806; bqt4delta340-363 (partial_amino_acid_deletion, Not assayed or wild type, cell growth assay) PMID:38825008; 4 more
- SPOM_SPAC31G5.21: SPAC31G5.21delta (deletion, microscopy) PMID:20473289; SPAC31G5.21delta (deletion, microscopy) PMID:23697806
- cip2: cip2delta (deletion, microscopy) PMID:20473289; cip2delta (deletion, microscopy) PMID:23697806
- def1: def1delta (deletion, microscopy) PMID:20473289; def1delta (deletion, microscopy) PMID:23697806; def1delta (deletion, cell growth assay) PMID:12618370
- pxr1: pxr1delta (deletion, microscopy) PMID:20473289; pxr1delta (deletion, microscopy) PMID:23697806
- mug165: mug165delta (deletion, microscopy) PMID:20473289; mug165delta (deletion, microscopy) PMID:23697806
- SPOM_SPAC11D3.06: SPAC11D3.06delta (deletion, microscopy) PMID:20473289; SPAC11D3.06delta (deletion, microscopy) PMID:23697806
- nca2: nca2delta (deletion, microscopy) PMID:20473289; nca2delta (deletion, microscopy) PMID:23697806
- kgd2: kgd2delta (deletion, microscopy) PMID:20473289; kgd2delta (deletion, microscopy) PMID:23697806
- pms1: pms1delta (deletion, microscopy) PMID:20473289; pms1delta (deletion, microscopy) PMID:23697806
- SPOM_SPBC1604.12: SPBC1604.12delta (deletion, microscopy) PMID:20473289; SPBC1604.12delta (deletion, microscopy) PMID:23697806
- rdh54: rdh54delta (deletion, microscopy) PMID:20473289; rdh54delta (deletion, microscopy) PMID:23697806
- wtf14: wtf14delta (deletion, microscopy) PMID:20473289; wtf14delta (deletion, microscopy) PMID:23697806
- SPOM_SPAC29E6.07: SPAC29E6.07delta (deletion, microscopy) PMID:20473289; SPAC29E6.07delta (deletion, microscopy) PMID:23697806
- mug57: mug57delta (deletion, microscopy) PMID:20473289; mug57delta (deletion, microscopy) PMID:23697806
- rmt3: rmt3delta (deletion, microscopy) PMID:20473289; rmt3delta (deletion, microscopy) PMID:23697806; rmt3delta (deletion, cell growth assay) PMID:15175657
- cox8: cox8delta (deletion, microscopy) PMID:20473289; cox8delta (deletion, microscopy) PMID:23697806
- arg11: arg11delta (deletion, microscopy) PMID:20473289; arg11delta (deletion, microscopy) PMID:23697806
- SPOM_SPBP4H10.17C: SPBP4H10.17cdelta (deletion, microscopy) PMID:20473289; SPBP4H10.17cdelta (deletion, microscopy) PMID:23697806
- cbp8: cbp8delta (deletion, microscopy) PMID:20473289; cbp8delta (deletion, microscopy) PMID:23697806
- mug4: mug4delta (deletion, microscopy) PMID:20473289; mug4delta (deletion, microscopy) PMID:23697806; mug4delta (deletion, cell growth assay) PMID:16615890
- SPOM_SPBC16A3.02C: SPBC16A3.02cdelta (deletion, microscopy) PMID:20473289; SPBC16A3.02cdelta (deletion, microscopy) PMID:23697806
- msy2: msy2delta (deletion, microscopy) PMID:20473289; msy2delta (deletion, microscopy) PMID:23697806
- rad8: rad8delta (deletion, microscopy) PMID:20473289; rad8delta (deletion, microscopy) PMID:23697806
- SPOM_SPAP11E10.01: SPAP11E10.01delta (deletion, microscopy) PMID:20473289; SPAP11E10.01delta (deletion, microscopy) PMID:23697806
- pcc1: pcc1delta (deletion, microscopy) PMID:20473289; pcc1delta (deletion, microscopy) PMID:23697806
- mcs4: mcs4-13 (unknown, Not assayed or wild type, cell growth assay) PMID:9136929; mcs4delta (deletion, microscopy) PMID:20473289; mcs4delta (deletion, microscopy) PMID:23697806; 2 more
- elp1: elp1delta (deletion, microscopy) PMID:20473289; elp1delta (deletion, microscopy) PMID:23697806
- ilv1: ilv1delta (deletion, microscopy) PMID:20473289; ilv1delta (deletion, microscopy) PMID:23697806
- elo1: elo1delta (deletion, microscopy) PMID:20473289; elo1delta (deletion, microscopy) PMID:23697806
- pof15: pof15delta (deletion, microscopy) PMID:20473289; pof15delta (deletion, microscopy) PMID:23697806
- mlo3: mlo3delta (deletion, microscopy) PMID:20473289; mlo3delta (deletion, microscopy) PMID:23697806; mlo3delta (deletion, cell growth assay) PMID:15990877
- uba2: uba2delta (deletion, microscopy) PMID:20473289; uba2delta (deletion, microscopy) PMID:23697806
- stt4: stt4delta (deletion, microscopy) PMID:20473289; stt4delta (deletion, microscopy) PMID:23697806
- vps26: vps26delta (deletion, microscopy) PMID:20473289; vps26delta (deletion, microscopy) PMID:23697806
- tcb2: tcb2delta (deletion, microscopy) PMID:20473289; tcb2delta (deletion, microscopy) PMID:23697806
- rpl2401: rpl2401delta (deletion, microscopy) PMID:20473289; rpl2401delta (deletion, microscopy) PMID:23697806
- jmj4: jmj4delta (deletion, microscopy) PMID:20473289; jmj4delta (deletion, microscopy) PMID:23697806
- atp18: atp18delta (deletion, microscopy) PMID:20473289; atp18delta (deletion, microscopy) PMID:23697806
- rgs1: rgs1delta (deletion, microscopy) PMID:20473289; rgs1delta (deletion, microscopy) PMID:23697806
- chp1: chp1delta (deletion, microscopy) PMID:20473289; chp1delta (deletion, microscopy) PMID:23697806; chp1delta (deletion, cell growth assay) PMID:9722643
- mbx1: mbx1delta (deletion, microscopy) PMID:20473289; mbx1delta (deletion, microscopy) PMID:23697806
- SPOM_SPBC23G7.14: SPBC23G7.14delta (deletion, microscopy) PMID:20473289; SPBC23G7.14delta (deletion, microscopy) PMID:23697806
- hsp3101 (glyoxylase III Hsp3101): hsp3101delta (deletion, microscopy) PMID:20473289; hsp3101delta (deletion, microscopy) PMID:23697806
- rpb9: rpb9delta (deletion, microscopy) PMID:20473289; rpb9delta (deletion, microscopy) PMID:23697806
- SPOM_SPBC713.07C: SPBC713.07cdelta (deletion, microscopy) PMID:20473289; SPBC713.07cdelta (deletion, microscopy) PMID:23697806
- SPOM_SPAP32A8.02: SPAP32A8.02delta (deletion, microscopy) PMID:20473289; SPAP32A8.02delta (deletion, microscopy) PMID:23697806
- pex3: pex3delta (deletion, microscopy) PMID:20473289; pex3delta (deletion, microscopy) PMID:23697806
- set13: set13delta (deletion, microscopy) PMID:20473289; set13delta (deletion, microscopy) PMID:23697806
- fnx1: fnx1delta (deletion, microscopy) PMID:20473289; fnx1delta (deletion, microscopy) PMID:23697806
- rmt1: rmt1delta (deletion, microscopy) PMID:20473289; rmt1delta (deletion, microscopy) PMID:23697806
- atd1 (aldehyde dehydrogenase): atd1delta (deletion, microscopy) PMID:20473289; atd1delta (deletion, microscopy) PMID:23697806
- mmb1: mmb1delta (deletion, microscopy) PMID:20473289; mmb1delta (deletion, microscopy) PMID:23697806; mmb1delta (deletion, cell growth assay) PMID:15797925; 1 more
- naa50 (NatA N-acetyltransferase subunit Naa50): naa50delta (deletion, microscopy) PMID:20473289; naa50delta (deletion, microscopy) PMID:23697806
- gcs1: gcs1delta (deletion, microscopy) PMID:20473289; gcs1delta (deletion, microscopy) PMID:23697806
- yta12: yta12delta (deletion, microscopy) PMID:20473289; yta12delta (deletion, microscopy) PMID:23697806
- mug128: mug128delta (deletion, microscopy) PMID:20473289; mug128delta (deletion, microscopy) PMID:23697806
- pdi5: pdi5delta (deletion, microscopy) PMID:20473289; pdi5delta (deletion, microscopy) PMID:23697806
- gyp3: gyp3delta (deletion, microscopy) PMID:20473289; gyp3delta (deletion, microscopy) PMID:23697806
- sec73: sec73delta (deletion, microscopy) PMID:20473289; sec73delta (deletion, microscopy) PMID:23697806
- SPOM_SPBC1289.14: SPBC1289.14delta (deletion, microscopy) PMID:20473289; SPBC1289.14delta (deletion, microscopy) PMID:23697806
- arz1: arz1delta (deletion, microscopy) PMID:20473289; arz1delta (deletion, microscopy) PMID:23697806
- mmc1: mmc1delta (deletion, microscopy) PMID:20473289; mmc1delta (deletion, microscopy) PMID:23697806
- ubx3: ubx3delta (deletion, microscopy) PMID:20473289; ubx3delta (deletion, microscopy) PMID:23697806; ubx3delta (deletion, cell growth assay) PMID:27168121
- rps1702: rps1702delta (deletion, microscopy) PMID:20473289; rps1702delta (deletion, microscopy) PMID:23697806
- prr1: prr1delta (deletion, microscopy) PMID:20473289; prr1delta (deletion, microscopy) PMID:23697806
- klf1: klf1delta (deletion, microscopy) PMID:20473289; klf1delta (deletion, microscopy) PMID:23697806
- lub1: lub1delta (deletion, microscopy) PMID:20473289; lub1delta (deletion, microscopy) PMID:23697806
- big1: big1delta (deletion, cell growth assay) PMID:15797925
- omh2: omh2delta (deletion, microscopy) PMID:20473289; omh2delta (deletion, microscopy) PMID:23697806
- ccp1: ccp1delta (deletion, microscopy) PMID:20473289; ccp1delta (deletion, microscopy) PMID:23697806
- rtn1: rtn1delta (deletion, microscopy) PMID:20473289; rtn1delta (deletion, microscopy) PMID:23697806; rtn1delta (deletion, cell growth assay) PMID:19571115
- bag101: bag101delta (deletion, microscopy) PMID:20473289; bag101delta (deletion, microscopy) PMID:23697806
- SPOM_SPAC630.07C: SPAC630.07cdelta (deletion, microscopy) PMID:20473289; SPAC630.07cdelta (deletion, microscopy) PMID:23697806
- vgl1: vgl1delta (deletion, microscopy) PMID:20473289; vgl1delta (deletion, microscopy) PMID:23697806; vgl1delta (deletion, cell growth assay) PMID:20547592
- lam2 (guanyl-nucleotide exchange factor Lam2): lam2delta (deletion, microscopy) PMID:20473289; lam2delta (deletion, microscopy) PMID:23697806
- vps25: vps25delta (deletion, microscopy) PMID:20473289; vps25delta (deletion, microscopy) PMID:23697806
- klp3: klp3delta (deletion, microscopy) PMID:20473289; klp3delta (deletion, microscopy) PMID:23697806; klp3delta (deletion, cell growth assay) PMID:10641037; 1 more
- SPOM_SPCC663.09C (dehydrogenase): SPCC663.09cdelta (deletion, microscopy) PMID:20473289; SPCC663.09cdelta (deletion, microscopy) PMID:23697806
- cdc4: cdc4-C2 (unknown, Not assayed or wild type, cell growth assay) PMID:9649519; cdc4-B4 (unknown, Not assayed or wild type, cell growth assay) PMID:9649519; cdc4-8 (amino_acid_mutation, Not assayed or wild type, cell growth assay) PMID:16085489; 13 more
- idh1: idh1delta (deletion, microscopy) PMID:20473289; idh1delta (deletion, microscopy) PMID:23697806
- tyw1: tyw1delta (deletion, microscopy) PMID:20473289; tyw1delta (deletion, microscopy) PMID:23697806
- SPOM_SPCC895.08C: SPCC895.08cdelta (deletion, microscopy) PMID:20473289; SPCC895.08cdelta (deletion, microscopy) PMID:23697806
- csn2: csn2delta (deletion, microscopy) PMID:20473289; csn2delta (deletion, microscopy) PMID:23697806
- fzr2: fzr2delta (deletion, microscopy) PMID:20473289; fzr2delta (deletion, microscopy) PMID:23697806
- hip4: hip4delta (deletion, microscopy) PMID:20473289; hip4delta (deletion, microscopy) PMID:23697806
- sde2 (splicing regulator Sde2): sde2delta (deletion, microscopy) PMID:23697806
- atd3: atd3delta (deletion, microscopy) PMID:20473289; atd3delta (deletion, microscopy) PMID:23697806
- odc1: odc1delta (deletion, microscopy) PMID:20473289; odc1delta (deletion, microscopy) PMID:23697806
- cta4: cta4delta (deletion, cell growth assay) PMID:31201205
- gud1 (guanine deaminase): gud1delta (deletion, microscopy) PMID:20473289; gud1delta (deletion, microscopy) PMID:23697806
- pdc1: pdc1delta (deletion, microscopy) PMID:20473289; pdc1delta (deletion, microscopy) PMID:23697806
- tho3: tho3delta (deletion, microscopy) PMID:20473289; tho3delta (deletion, microscopy) PMID:23697806
- sgo1: sgo1delta (deletion, microscopy) PMID:20473289; sgo1delta (deletion, microscopy) PMID:23697806
- SPOM_SPCC736.02: SPCC736.02delta (deletion, microscopy) PMID:20473289; SPCC736.02delta (deletion, microscopy) PMID:23697806
- rga9: rga9delta (deletion, microscopy) PMID:20473289; rga9delta (deletion, microscopy) PMID:23697806
- vps8: vps8delta (deletion, microscopy) PMID:20473289; vps8delta (deletion, microscopy) PMID:23697806
- mae2: mae2delta (deletion, microscopy) PMID:20473289; mae2delta (deletion, microscopy) PMID:23697806
- SPOM_SPAC29E6.09: SPAC29E6.09delta (deletion, microscopy) PMID:20473289; SPAC29E6.09delta (deletion, microscopy) PMID:23697806
- SPOM_SPAC694.02: SPAC694.02delta (deletion, microscopy) PMID:20473289; SPAC694.02delta (deletion, microscopy) PMID:23697806
- ask1: ask1delta (deletion, microscopy) PMID:20473289; ask1delta (deletion, microscopy) PMID:23697806; ask1delta (deletion, cell growth assay) PMID:16079915; 1 more
- SPOM_SPAC29B12.11C: SPAC29B12.11cdelta (deletion, microscopy) PMID:20473289; SPAC29B12.11cdelta (deletion, microscopy) PMID:23697806; SPAC29B12.11cdelta (deletion, cell growth assay) PMID:16615890
- SPOM_SPAC824.09C: age1delta (deletion, microscopy) PMID:20473289; age1delta (deletion, microscopy) PMID:23697806
- ate1 (arginine-tRNA--protein transferase): ate1delta (deletion, microscopy) PMID:20473289; ate1delta (deletion, microscopy) PMID:23697806
- rkr1: rkr1delta (deletion, microscopy) PMID:20473289; rkr1delta (deletion, microscopy) PMID:23697806
- meu10: meu10delta (deletion, microscopy) PMID:20473289; meu10delta (deletion, microscopy) PMID:23697806; meu10delta (deletion, cell growth assay) PMID:11895484
- apt1 (adenine phosphoribosyltransferase): apt1delta (deletion, microscopy) PMID:20473289; apt1delta (deletion, microscopy) PMID:23697806
- ung1: ung1delta (deletion, microscopy) PMID:20473289; ung1delta (deletion, microscopy) PMID:23697806
- gid8: gid8delta (deletion, microscopy) PMID:20473289; gid8delta (deletion, microscopy) PMID:23697806
- uga1: uga1delta (deletion, microscopy) PMID:20473289; uga1delta (deletion, microscopy) PMID:23697806
- SPOM_SPCC825.01: SPCC825.01delta (deletion, microscopy) PMID:20473289; SPCC825.01delta (deletion, microscopy) PMID:23697806
- mit1: mit1delta (deletion, microscopy) PMID:20473289; mit1delta (deletion, microscopy) PMID:23697806
- rpl2002: rpl2002delta (deletion, microscopy) PMID:20473289; rpl2002delta (deletion, microscopy) PMID:23697806
- zds1: zds1delta (deletion, microscopy) PMID:20473289; zds1delta (deletion, microscopy) PMID:23697806
- SPOM_SPBC3H7.05C: acn1delta (deletion, microscopy) PMID:20473289; acn1delta (deletion, microscopy) PMID:23697806
- SPOM_SPAC1B3.08: SPAC1B3.08delta (deletion, microscopy) PMID:20473289; SPAC1B3.08delta (deletion, microscopy) PMID:23697806
- SPOM_SPAC25B8.12C: SPAC25B8.12cdelta (deletion, microscopy) PMID:20473289
- SPOM_SPAC27D7.11C: SPAC27D7.11cdelta (deletion, microscopy) PMID:20473289; SPAC27D7.11cdelta (deletion, microscopy) PMID:23697806
- ppe1: ppe1delta (deletion, microscopy) PMID:23697806; ppe1delta (deletion, cell growth assay) PMID:7628434
- SPOM_SPAC1039.07C: SPAC1039.07cdelta (deletion, microscopy) PMID:20473289; SPAC1039.07cdelta (deletion, microscopy) PMID:23697806
- ers1: ers1delta (deletion, microscopy) PMID:20473289; ers1delta (deletion, microscopy) PMID:23697806
- nde1: nde1delta (deletion, microscopy) PMID:20473289; nde1delta (deletion, microscopy) PMID:23697806
- rbd4: rbd4delta (deletion, microscopy) PMID:20473289; rbd4delta (deletion, microscopy) PMID:23697806
- rpl1801: rpl1801delta (deletion, microscopy) PMID:20473289; rpl1801delta (deletion, microscopy) PMID:23697806
- eti1 (protein eti1): eti1delta (deletion, microscopy) PMID:20473289; eti1delta (deletion, microscopy) PMID:23697806
- SPOM_SPAC977.17: aqp1delta (deletion, microscopy) PMID:20473289; aqp1delta (deletion, microscopy) PMID:23697806
- rfp1: rfp1delta (deletion, microscopy) PMID:20473289; rfp1delta (deletion, microscopy) PMID:23697806
- leu1: leu1delta (deletion, microscopy) PMID:20473289; leu1delta (deletion, microscopy) PMID:23697806
- dad3: dad3delta (deletion, microscopy) PMID:20473289; dad3delta (deletion, microscopy) PMID:23697806
- oca2: oca2delta (deletion, microscopy) PMID:20473289; oca2delta (deletion, microscopy) PMID:23697806
- ilv5: ilv5delta (deletion, microscopy) PMID:20473289; ilv5delta (deletion, microscopy) PMID:23697806; ilv5delta (deletion, cell growth assay) PMID:27168121
- SPOM_SPCC569.02C: SPCC569.02cdelta (deletion, microscopy) PMID:20473289; SPCC569.02cdelta (deletion, microscopy) PMID:23697806
- cdc24: cdc24-M38 (partial_amino_acid_deletion, Not assayed or wild type, cell growth assay) PMID:15576681
- shy1: shy1delta (deletion, microscopy) PMID:20473289; shy1delta (deletion, microscopy) PMID:23697806
- sil1: sil1delta (deletion, microscopy) PMID:20473289; sil1delta (deletion, microscopy) PMID:23697806
- tam10: tam10delta (deletion, cell growth assay) PMID:27168121
- SPOM_SPBC8E4.04: SPBC8E4.04delta (deletion, microscopy) PMID:20473289; SPBC8E4.04delta (deletion, microscopy) PMID:23697806
- ugo1: ugo1delta (deletion, microscopy) PMID:20473289; ugo1delta (deletion, microscopy) PMID:23697806
- hap2: hap2delta (deletion, microscopy) PMID:20473289; hap2delta (deletion, microscopy) PMID:23697806
- SPOM_SPCC1682.06: SPCC1682.06delta (deletion, microscopy) PMID:20473289; SPCC1682.06delta (deletion, microscopy) PMID:23697806
- ucp12 (ATP-dependent RNA helicase Ucp12): ucp12delta (deletion, microscopy) PMID:20473289; ucp12delta (deletion, microscopy) PMID:23697806
- SPOM_SPCC18.10: SPCC18.10delta (deletion, microscopy) PMID:20473289; SPCC18.10delta (deletion, microscopy) PMID:23697806
- ubp15: ubp15delta (deletion, microscopy) PMID:20473289; ubp15delta (deletion, microscopy) PMID:23697806; ubp15delta (deletion, cell growth assay) PMID:27168121
- yos9: yos9delta (deletion, microscopy) PMID:20473289; yos9delta (deletion, microscopy) PMID:23697806
- dcr2 (phosphoprotein phosphatase): dcr2delta (deletion, microscopy) PMID:20473289; dcr2delta (deletion, microscopy) PMID:23697806; dcr2delta (deletion, cell growth assay) PMID:16615890
- pet801: pet801delta (deletion, microscopy) PMID:20473289; pet801delta (deletion, microscopy) PMID:23697806
- mpf2: mpf2delta (deletion, microscopy) PMID:20473289; mpf2delta (deletion, microscopy) PMID:23697806
- pth2: pth2delta (deletion, microscopy) PMID:20473289; pth2delta (deletion, microscopy) PMID:23697806
- cyk3: cyk3delta (deletion, microscopy) PMID:20473289; cyk3delta (deletion, microscopy) PMID:23697806
- his3: his3delta (deletion, microscopy) PMID:20473289; his3delta (deletion, microscopy) PMID:23697806
- puc1: puc1delta (deletion, microscopy) PMID:20473289; puc1delta (deletion, microscopy) PMID:23697806
- ral2 (Ras1-Scd pathway protein Ral2): ral2delta (deletion, microscopy) PMID:20473289; ral2delta (deletion, microscopy) PMID:23697806
- npp1: npp1delta (deletion, microscopy) PMID:20473289; npp1delta (deletion, microscopy) PMID:23697806
- nup211 (nucleoporin nup211): nup211-1-863 (partial_amino_acid_deletion, Not assayed or wild type, cell growth assay) PMID:39666777; nup211-1-655 (partial_amino_acid_deletion, Ectopic, cell growth assay) PMID:39666777; nup211-1-655 (partial_amino_acid_deletion, Not assayed or wild type, cell growth assay) PMID:39666777
- pex7: pex7delta (deletion, microscopy) PMID:20473289; pex7delta (deletion, microscopy) PMID:23697806
- cbm1 (cellulose-binding domain-containing protein): cbm1delta (deletion, microscopy) PMID:20473289; cbm1delta (deletion, microscopy) PMID:23697806
- gpi7: gpi7delta (deletion, microscopy) PMID:20473289; gpi7delta (deletion, microscopy) PMID:23697806
- sgt2: sgt2delta (deletion, microscopy) PMID:20473289; sgt2delta (deletion, microscopy) PMID:23697806
- hem1: hem1delta (deletion, cell growth assay) PMID:25733668; hem1delta (deletion, cell growth assay) PMID:29549126
- tea3: tea3delta (deletion, microscopy) PMID:20473289; tea3delta (deletion, microscopy) PMID:23697806
- pcm2: pcm2delta (deletion, microscopy) PMID:20473289; pcm2delta (deletion, microscopy) PMID:23697806
- SPOM_SPBC15C4.04C: SPBC15C4.04cdelta (deletion, microscopy) PMID:20473289; SPBC15C4.04cdelta (deletion, microscopy) PMID:23697806
- gsa1: gsa1delta204-218 (partial_amino_acid_deletion, Not assayed or wild type, cell growth assay) PMID:12734194; gsa1delta (deletion, microscopy) PMID:20473289; gsa1delta (deletion, microscopy) PMID:23697806
- SPOM_SPCC777.06C: SPCC777.06cdelta (deletion, microscopy) PMID:20473289; SPCC777.06cdelta (deletion, microscopy) PMID:23697806
- ghs2: ghs2-T205P (amino_acid_mutation, Not assayed or wild type, cell growth assay) PMID:42786154; ghs2-sbg1-TM-domain (fusion_or_chimera, Not assayed or wild type, cell growth assay) PMID:42786154
- aco2: aco2-RDdeltaNLS (partial_amino_acid_deletion, Overexpression, cell growth assay) PMID:25724335
- SPOM_SPAC7D4.05: SPAC7D4.05delta (deletion, microscopy) PMID:20473289; SPAC7D4.05delta (deletion, microscopy) PMID:23697806
- bhd1: bhd1delta (deletion, microscopy) PMID:20473289; bhd1delta (deletion, microscopy) PMID:23697806
- pof2: pof2delta (deletion, microscopy) PMID:20473289; pof2delta (deletion, microscopy) PMID:23697806
- sea4: sea4delta (deletion, microscopy) PMID:20473289; sea4delta (deletion, microscopy) PMID:23697806
- rpl42: rpl42delta (deletion, cell growth assay) PMID:20519959
- rex1: rex1delta (deletion, microscopy) PMID:20473289; rex1delta (deletion, microscopy) PMID:23697806
- vps29: vps29delta (deletion, microscopy) PMID:20473289; vps29delta (deletion, microscopy) PMID:23697806
- art1: art1delta (deletion, microscopy) PMID:20473289; art1delta (deletion, microscopy) PMID:23697806
- klp8: klp8delta (deletion, microscopy) PMID:20473289; klp8delta (deletion, microscopy) PMID:23697806; klp8delta (deletion, microscopy) PMID:31276301
- SPOM_SPAC212.01C (uncharacterized protein): SPAC212.01cdelta (deletion, microscopy) PMID:20473289; SPAC212.01cdelta (deletion, microscopy) PMID:23697806
- btb3: btb3delta (deletion, microscopy) PMID:20473289; btb3delta (deletion, microscopy) PMID:23697806
- gmh5: gmh5delta (deletion, microscopy) PMID:20473289; gmh5delta (deletion, microscopy) PMID:23697806
- SPOM_SPBC18E5.01: SPBC18E5.01delta (deletion, microscopy) PMID:20473289; SPBC18E5.01delta (deletion, microscopy) PMID:23697806
- vps17: vps17delta (deletion, microscopy) PMID:20473289; vps17delta (deletion, microscopy) PMID:23697806
- inv2: inv2delta (deletion, microscopy) PMID:20473289; inv2delta (deletion, microscopy) PMID:23697806
- gef2: gef2delta (deletion, microscopy) PMID:20473289; gef2delta (deletion, microscopy) PMID:23697806
- urg2: urg2delta (deletion, microscopy) PMID:20473289; urg2delta (deletion, microscopy) PMID:23697806
- ulp2: ulp2delta (deletion, microscopy) PMID:20473289; ulp2delta (deletion, microscopy) PMID:23697806
- SPOM_SPCC297.06C: SPCC297.06cdelta (deletion, microscopy) PMID:20473289; SPCC297.06cdelta (deletion, microscopy) PMID:23697806
- ppr4: ppr4delta (deletion, microscopy) PMID:20473289; ppr4delta (deletion, microscopy) PMID:23697806
- SPOM_SPBC1683.12: SPBC1683.12delta (deletion, microscopy) PMID:20473289; SPBC1683.12delta (deletion, microscopy) PMID:23697806
- SPOM_SPAC11D3.14C: oxp2delta (deletion, microscopy) PMID:20473289; oxp2delta (deletion, microscopy) PMID:23697806
- mic60: mic60delta (deletion, microscopy) PMID:20473289; mic60delta (deletion, microscopy) PMID:23697806
- gpl1: gpl1delta (deletion, microscopy) PMID:20473289; gpl1delta (deletion, microscopy) PMID:23697806
- asc1: asc1delta (deletion, microscopy) PMID:20473289; asc1delta (deletion, microscopy) PMID:23697806
- toe1: toe1delta (deletion, microscopy) PMID:20473289; toe1delta (deletion, microscopy) PMID:23697806
